GO term: meiotic strand invasion involved in reciprocal meiotic recombination
Species: Candida parapsilosis CDC317
Database: Gene Ontology annotations
Description: The cell cycle process in which double strand breaks are formed and repaired through a double Holliday junction intermediate resulting in meiotic recombination. Meiotic recombination is the cell cycle process in which double strand breaks are formed and repaired through a double Holliday junction intermediate.
Identifier: GO:0010774
Parent terms: is a meiotic strand invasion; part of reciprocal meiotic recombination
Aspect: biological process
Evidence codes: IEA electronic annotation

Genes annotated directly (2):
- CPAR2_204410 (uncharacterized protein): acts upstream of or within, IEA
- DLH1 (recombinase): acts upstream of or within, IEA
